Set: Genu Recurvatum
Species: Homo sapiens
Database: Harmonizome dataset DisGeNET Gene-Disease Associations
Description: An abnormally increased extension of the knee joint, so that the knee can bend backwards. (Human Phenotype Ontology, HP_0002816)
Link: https://www.disgenet.org/browser/0/1/0/C0546964
Set type: disease
Association: gene-disease associations curated from genetic association studies
Measurement: genetic association by data aggregation from genome-wide association and other genetic association studies

Genes (31):
- ACLY (ATP citrate lyase)
- ADRB2 (adrenoceptor beta 2)
- ANO5 (anoctamin 5)
- AP4B1 (adaptor related protein complex 4 subunit beta 1)
- AP4E1 (adaptor related protein complex 4 subunit epsilon 1)
- AP4M1 (adaptor related protein complex 4 subunit mu 1)
- AP4S1 (adaptor related protein complex 4 subunit sigma 1)
- CANT1 (calcium activated nucleotidase 1)
- CDT1 (chromatin licensing and DNA replication factor 1)
- COL1A2 (collagen type I alpha 2 chain)
- COL5A1 (collagen type V alpha 1 chain)
- COMP (cartilage oligomeric matrix protein)
- CTDP1 (CTD phosphatase 1)
- FBN1 (fibrillin 1)
- FGD1 (FYVE, RhoGEF and PH domain containing 1)
- FTO (FTO alpha-ketoglutarate dependent dioxygenase)
- GRIA3 (glutamate ionotropic receptor AMPA type subunit 3)
- HRAS (HRas proto-oncogene, GTPase)
- KRAS (KRas proto-oncogene, GTPase)
- LTBP4 (latent transforming growth factor beta binding protein 4)
- MAN1B1 (mannosidase alpha class 1B member 1)
- MCOLN1 (mucolipin TRP cation channel 1)
- NRAS (NRAS proto-oncogene, GTPase)
- PHIP (PHIP subunit of CUL4-Ring ligase complex)
- PTEN (phosphatase and tensin homolog)
- SH3PXD2B (SH3 and PX domains 2B)
- SKI (SKI proto-oncogene)
- SLC6A9 (solute carrier family 6 member 9)
- TMEM256 (transmembrane protein 256)
- TRIP11 (thyroid hormone receptor interactor 11)
- XYLT1 (xylosyltransferase 1)
